# pigment binding

Organism: Rattus norvegicus
Source: Gene Ontology annotations
Aspect: molecular function
Evidence codes: ISO sequence orthology

Binding to a pigment, a general or particular coloring matter in living organisms, e.g. melanin.

Genes annotated directly (1):
- Mrgprx3 (MAS related GPR family member X3): enables, ISO

Identifier: GO:0031409
Parent terms: is a binding
